GKN1 (Homo sapiens): relations recorded in MSigDB transcription factor motif sets

GKN1 has its expression controlled by BACH1; BACH2; FOXO4; JUN; PITX2.